tongue morphogenesis
Rattus norvegicus, Gene Ontology annotations

The process in which the anatomical structures of the tongue are generated and organized. The tongue is the movable, muscular organ on the floor of the mouth of most vertebrates, in man other mammals is the principal organ of taste, aids in the prehension of food, in swallowing, and in modifying the voice as in speech.

Identifier: GO:0043587
Synonyms: lingua morphogenesis
Parent terms: is a sensory organ morphogenesis; part of tongue development
Child terms with annotated genes: fungiform papilla morphogenesis (6)
Aspect: biological process
Evidence codes: IEA electronic annotation; IEP expression pattern; IMP mutant phenotype; ISO sequence orthology

Genes annotated directly (9):
- Bmp4 (bone morphogenetic protein 4): involved in, IEP PMID:16828469
- Cyp26b1 (cytochrome P450, family 26, subfamily b, polypeptide 1): involved in, IEA; ISO
- Fuz (fuzzy planar cell polarity protein): acts upstream of or within, ISO
- Hoxc13 (homeobox C13): acts upstream of or within, ISO
- Intu (inturned planar cell polarity protein): involved in, ISO
- Krt13 (keratin 13): involved in, IEP PMID:16271699
- Shh (sonic hedgehog signaling molecule): involved in, IMP PMID:15581865
- Tbx1 (T-box transcription factor 1): involved in, ISO
- Wdpcp (WD repeat containing planar cell polarity effector): acts upstream of or within, ISO | involved in, ISO

Further genes annotated to more specific terms (5):
- Ctnnb1 (catenin beta 1)
- Hdac1 (histone deacetylase 1)
- Hdac2 (histone deacetylase 2)
- Six1 (SIX homeobox 1)
- Six4 (SIX homeobox 4)
